GO term: heme transport
Species: Xenopus laevis
Database: Gene Ontology annotations
Description: The directed movement of heme, any compound of iron complexed in a porphyrin (tetrapyrrole) ring, into, out of or within a cell, or between cells, by means of some agent such as a transporter or pore.
Identifier: GO:0015886
Synonyms: haem transport
Parent terms: is a nitrogen compound transport; is a iron coordination entity transport
Aspect: biological process
Evidence codes: IEA electronic annotation

Genes annotated directly (2):
- slc48a1.L (solute carrier family 48 (heme transporter), member 1 L homeolog): acts upstream of or within, IEA
- slc48a1.S (solute carrier family 48 (heme transporter), member 1 S homeolog): acts upstream of or within, IEA
